increased erythrocyte osmotic fragility
Mus musculus, Mouse Genome Informatics, Mammalian Phenotype annotations of single-gene genotypes

increased propensity of erythrocytes to hemolyze when exposed to increasingly hypotonic saline solutions; seen in hereditary spherocytosis, some forms of hemolytic anemia, and hypernatremia

Identifier: MP:0031085
Synonyms: decreased erythrocyte resistance to osmotic lysis; decreased RBC resistance to osmotic lysis; decreased red blood cell resistance to osmotic lysis; increased erythrocyte sensitivity to osmotic lysis; increased RBC osmotic fragility; increased red blood cell osmotic fragility
Parent terms: is a abnormal erythrocyte osmotic lysis

Genes whose perturbation gives this phenotype (18):
- Abcg5 (ATP binding cassette subfamily G member 5): Abcg5<trac>/Abcg5<trac> PMID:19846887
- Add2 (adducin 2): Add2<tm1Feb>/Add2<tm1Feb> PMID:10845937; Add2<tm1Llp>/Add2<tm1Llp> PMID:19425068
- Ampd3 (adenosine monophosphate deaminase 3): Ampd3<tm1Tm>/Ampd3<tm1Tm> PMID:23078545
- Ank1 (ankyrin 1, erythroid): Ank1<Rbc2>/Ank1<+> PMID:19179303; Ank1<Rbc2>/Ank1<Rbc2> PMID:19179303; Ank1<nb>/Ank1<nb> PMID:6763106; 4 more
- Bnip3l (BCL2/adenovirus E1B interacting protein 3-like): Bnip3l<Gt(XT0573)Wtsi>/Bnip3l<Gt(XT0573)Wtsi> PMID:18454133
- Cd24a (CD24a antigen): Cd24a<tm1Pjln>/Cd24a<tm1Pjln> PMID:9028339
- Cd59a (CD59a antigen): Cd59a<tm1Bpm>/Cd59a<tm1Bpm> PMID:11435315
- Dmtn (dematin actin binding protein): Dmtn<tm1Ahc>/Dmtn<tm1Ahc> PMID:12011427
- Eif2ak1 (eukaryotic translation initiation factor 2 alpha kinase 1): Eif2ak1<tm1Jjch>/Eif2ak1<tm1Jjch> PMID:11726526
- Kcnn4 (potassium intermediate/small conductance calcium-activated channel, subfamily N, member 4): Kcnn4<tm1Rklr>/Kcnn4<tm1Rklr> PMID:19037656
- Klf1 (Kruppel-like transcription factor 1 (erythroid)): Klf1<Nan>/Klf1<+> PMID:19409822
- Nckap1l (NCK associated protein 1 like): Nckap1l<m1Iri>/Nckap1l<m1Iri> PMID:19015308
- Pfkm (phosphofructokinase, muscle): Pfkm<tm1Fbos>/Pfkm<tm1Fbos> PMID:19696889
- Pklr (pyruvate kinase liver and red blood cell): Pklr<slc>/Pklr<slc> PMID:23078545
- Slc4a1 (solute carrier family 4 (anion exchanger), member 1): Slc4a1<tm1Dmb>/Slc4a1<tm1Dmb> PMID:17715300
- Spta1 (spectrin alpha, erythrocytic 1): Spta1<sph-2Bc>/Spta1<sph-2Bc> PMID:6841965; Spta1<sph-ha>/Spta1<sph-ha> PMID:6763106
- Sptb (spectrin beta, erythrocytic): Sptb<ja>/Sptb<+> PMID:9373273
- Vps13a (vacuolar protein sorting 13A): Vps13a<tm1Asan>/Vps13a<tm1Asan> PMID:15686477
